# SNRPD1

Organism: Homo sapiens
Source: Harmonizome dataset Pathway Commons Protein-Protein Interactions
Set type: interacting protein
Association: protein-protein associations from low-throughput or high-throughput protein-protein interaction data
Measurement: association by data aggregation

small nuclear ribonucleoprotein D1 polypeptide 16kDa. This gene encodes a small nuclear ribonucleoprotein that belongs to the SNRNP core protein family. The protein may act as a charged protein scaffold to promote SNRNP assembly or strengthen SNRNP-SNRNP interactions through nonspecific electrostatic contacts with RNA. Two transcript variants encoding different isoforms have been found for this gene. [provided by RefSeq, May 2014] (NCBI Entrez Gene Database, 6632)

Genes (2146):
A1CF, AAAS, AAK1, AAMP, AAR2, AARS1, ABCE1, ABCF1, ABCF3, ABT1, ACACA, ACADM, ACAT1, ACIN1, ACLY, ACO2, ACOT9, ACOX1, ACP1, ACSM3, ACTA1, ACTA2, ACTB, ACTBL2, ACTC1,
ACTG2, ACTL6A, ACTN1, ACTN4, ACTR1A, ACTR2, ACTR3, ADAMTSL4, ADD1, ADD3, ADNP, AFDN, AFF4, AFG2A, AGBL1, AGL, AGO1, AGO2, AGO3, AHCTF1, AHCY, AHNAK, AHSA1, AIFM1, AIMP1,
AIMP2, AK2, AKAP1, AKAP8, AKR7A2, ALB, ALDH18A1, ALDH1B1, ALDH2, ALDH3A2, ALDH9A1, ALDOA, ALDOC, ALKBH5, ALKBH7, ALMS1, ALYREF, AMPD1, ANAPC1, ANAPC2, ANAPC5, ANAPC7, ANK2, ANKFY1, ANKHD1,
ANKRD17, ANKRD30B, ANLN, ANP32A, ANP32B, ANXA1, ANXA11, ANXA2, ANXA4, ANXA7, AP1B1, AP2A1, AP2A2, AP2B1, AP2M1, AP2S1, AP3B2, AP3D1, APEX1, API5, APLP1, APOBEC3B, APOE, APRT, AQR,
ARCN1, ARF1, ARF5, ARFIP1, ARG1, ARGLU1, ARHGAP17, ARHGAP21, ARHGAP32, ARHGEF1, ARHGEF11, ARHGEF12, ARHGEF2, ARHGEF6, ARID1A, ARL2, ARNT, ARPC3, ARPC5, ARPC5L, ARR3, ARRB1, ARRB2, ARSB, ASB1,
ASB2, ASCC2, ASCC3, ASF1A, ASF1B, ASPH, ATAD3A, ATG16L1, ATG3, ATG4A, ATG4B, ATG7, ATIC, ATP1A1, ATP1A2, ATP5F1A, ATP5F1B, ATP5F1C, ATP5F1D, ATP5ME, ATP5MG, ATP5PB, ATP5PD, ATP5PO, ATP6V1G2,
ATP9A, ATR, ATXN2L, AUH, AURKB, AZGP1, BACH2, BAG2, BAG4, BAZ1A, BCAS2, BCKDHA, BCL2L2-PABPN1, BCLAF1, BEND5, BID, BLVRB, BMS1, BOLA2, BPIFC, BRD2, BRD4, BRD7, BRD8, BRI3BP,
BRIX1, BSN, BTAF1, BUB1, BUB1B, BUB3, BUD23, BUD31, BYSL, BZW1, C18orf32, C19orf53, C1orf35, C1QBP, C8orf33, C9orf78, CACYBP, CAD, CALD1, CALM1, CALML5, CALR, CAMK2D, CAMK2G, CAMSAP3,
CAND1, CANX, CAPG, CAPN1, CAPNS1, CAPRIN1, CAPZA1, CAPZA2, CAPZB, CARD10, CARM1, CAT, CAVIN1, CAVIN3, CBL, CBR3, CBS, CBX3, CCAR1, CCDC12, CCDC124, CCDC137, CCDC86, CCDC88C, CCDC97,
CCNB1, CCNC, CCT2, CCT3, CCT4, CCT5, CCT6A, CCT7, CCT8, CD2AP, CD2BP2, CD81, CDC16, CDC20, CDC23, CDC27, CDC40, CDC42, CDC5L, CDC73, CDK1, CDK13, CDK19, CDK2AP1, CDK3,
CDK4, CDK7, CDK8, CDK9, CDKN2AIP, CDSN, CELF1, CELF2, CENPF, CFAP410, CFL1, CHCHD1, CHCHD2, CHCHD3, CHD1L, CHD3, CHD4, CHD8, CHD9, CHEK1, CHERP, CHLSN, CHMP2A, CHMP4B, CHTF18,
CHTOP, CHUK, CIRBP, CIZ1, CKAP4, CKAP5, CKB, CLASP1, CLASRP, CLIC1, CLINT1, CLNS1A, CLPB, CLTA, CLTB, CLTC, CLTCL1, CMAS, CMSS1, CMYA5, CNBP, CNGA3, CNN3, CNOT1, CNOT10,
CNOT12, CNOT3, CNP, COA6, COASY, COBLL1, COIL, COL17A1, COLGALT1, COPA, COPB1, COPB2, COPG1, COPG2, COPRS, COPS5, COPS6, CORO1C, COXFA4, CPA1, CPAP, CPNE1, CPNE8, CPSF1, CPSF2,
CPSF3, CPSF6, CPSF7, CPT1A, CRKL, CRNKL1, CRTAP, CRYBG1, CRYZ, CSDE1, CSE1L, CSN2, CSNK1A1, CSNK1A1L, CSNK2A1, CSNK2A2, CSNK2B, CSTA, CSTB, CSTF1, CSTF2, CSTF3, CTCF, CTNNA1, CTNNB1,
CTNND1, CTPS1, CTSA, CTSD, CTSH, CTTN, CUL1, CUL2, CUL3, CUL4A, CUL4B, CUL5, CUL9, CWC15, CWF19L1, CYCS, CYP2C8, CYP4Z2P, DAP3, DARS1, DARS2, DAZAP1, DBN1, DBR1, DBT,
DCAF1, DCD, DCTN2, DCUN1D1, DDA1, DDB1, DDOST, DDRGK1, DDX1, DDX17, DDX18, DDX19A, DDX19B, DDX20, DDX21, DDX23, DDX24, DDX27, DDX28, DDX31, DDX39A, DDX39B, DDX3X, DDX3Y, DDX41,
DDX42, DDX46, DDX47, DDX5, DDX50, DDX52, DDX54, DDX55, DDX56, DDX6, DECR1, DECR2, DEK, DENND3, DEPDC7, DGAT2L7P, DGKE, DGKG, DGKH, DGKZ, DHCR24, DHRS2, DHX15, DHX16, DHX30,
DHX35, DHX36, DHX37, DHX38, DHX57, DHX8, DHX9, DIAPH1, DICER1, DIDO1, DIMT1, DIS3, DKC1, DLAT, DLD, DLST, DMAP1, DMD, DNAAF4, DNAH1, DNAH2, DNAH3, DNAJA1, DNAJA2, DNAJB1,
DNAJB11, DNAJC10, DNAJC13, DNAJC7, DNAJC8, DNAJC9, DNALI1, DNM1, DNM1L, DNM2, DNMT1, DOCK5, DOCK7, DOCK8, DOK1, DOK7, DPF2, DPY30, DRG1, DROSHA, DSC2, DSG1, DSG4, DSP, DTYMK,
DUS3L, DUT, DYNC1H1, DYNC1LI1, DYNC1LI2, DYNLL1, EAPP, EBNA1BP2, ECD, ECH1, ECT2, EDC4, EED, EEF1A1, EEF1A2, EEF1B2, EEF1D, EEF1E1, EEF1G, EEF2, EFTUD2, EGFR, EHD1, EHD4, EHHADH,
EHMT1, EIF2AK2, EIF2AK4, EIF2B4, EIF2D, EIF2S1, EIF2S2, EIF2S3, EIF3A, EIF3B, EIF3C, EIF3CL, EIF3D, EIF3E, EIF3F, EIF3G, EIF3H, EIF3I, EIF3K, EIF3L, EIF3M, EIF4A1, EIF4A2, EIF4A3, EIF4B,
EIF4E, EIF4EBP3, EIF4G1, EIF4G2, EIF4G3, EIF4H, EIF5, EIF5A, EIF5A2, EIF5B, EIF6, ELAVL1, ELF2, ELL2, ELP1, EMD, EMG1, EML4, ENAH, ENO1, ENO2, EP400, EPB41, EPB41L1, EPB41L2,
EPB41L3, EPB41L5, EPDR1, EPN1, EPPK1, EPRS1, EPS15, EPS15L1, EPS8L2, ERAL1, ERCC1, ERCC6L, ERH, ERI1, ERLIN1, ESD, ESF1, ESR1, ESYT1, ESYT2, ETF1, ETV6, EWSR1, EXOC2, EXOC4,
EXOC5, EXOC7, EXOSC1, EXOSC10, EXOSC2, EXOSC3, EXOSC4, EXOSC5, EXOSC6, EXOSC9, EZH2, EZR, F7, F8, FAF1, FAM120A, FAM151B, FAM91A1, FANCD2, FANCI, FAR1, FARP1, FARSB, FASN, FASTKD2,
FAU, FBL, FCF1, FEN1, FERMT1, FERMT2, FERMT3, FGFBP1, FHOD1, FIP1L1, FKBP4, FLCN, FLG, FLG2, FLNA, FLNB, FLNC, FLOT1, FMR1, FN1, FNIP1, FNTA, FOXK1, FOXK2, FSCN1,
FTO, FTSJ3, FUBP1, FUBP3, FUS, FXR1, FYCO1, G3BP1, G3BP2, GABARAP, GABARAPL1, GABARAPL2, GALK1, GANAB, GAPDH, GAR1, GARS1, GART, GATAD2A, GCN1, GEMIN2, GEMIN4, GEMIN5, GEMIN6, GEMIN7,
GEMIN8, GFAP, GGH, GLA, GLO1, GLRX3, GLYR1, GM2A, GMDS, GMPPA, GMPS, GNAI3, GNAS, GNB1, GNB1L, GNB2, GNB3, GNB4, GNL2, GNL3, GOLGA2, GOLGA7, GOLGB1, GP1BB, GPATCH11,
GPATCH4, GPC4, GPC6, GPI, GPKOW, GPN3, GPS2, GRB2, GRB7, GRPEL1, GRSF1, GRWD1, GSDME, GSN, GSTK1, GSTP1, GTF2B, GTF2E1, GTF2E2, GTF2I, GTF3C1, GTF3C2, GTF3C3, GTF3C4, GTF3C5,
GTPBP1, GTPBP10, GTPBP4, GUCY2F, GUF1, GULP1, GVINP1, GYG1, GYS1, H1-0, H1-1, H1-10, H1-2, H1-3, H1-4, H1-5, H2AC13, H2AC21, H2AC4, H2AJ, H2AX, H2AZ2, H2BC12, H2BC13, H2BC15,
H2BC17, H2BC21, H3-3A, H3-4, H3C2, H4C6, HACD3, HADHA, HADHB, HARS1, HARS2, HAT1, HAUS7, HBA2, HBE1, HBG1, HBG2, HBS1L, HBZ, HCFC1, HDAC1, HDAC2, HDAC6, HDGF, HDLBP,
HEATR1, HELLS, HERC2, HEXIM1, HEXIM2, HIC2, HIP1, HIP1R, HIRA, HK2, HKDC1, HLA-B, HLTF, HMGA1, HMGB1, HMGB2, HMGB3, HNF4A, HNRNPA0, HNRNPA1, HNRNPA1L2, HNRNPA2B1, HNRNPA3, HNRNPAB, HNRNPC,
HNRNPCL1, HNRNPD, HNRNPDL, HNRNPF, HNRNPH1, HNRNPH2, HNRNPH3, HNRNPK, HNRNPL, HNRNPLL, HNRNPM, HNRNPR, HNRNPU, HNRNPUL1, HNRNPUL2, HOMER1, HOMER3, HP1BP3, HPRT1, HPSE, HS2ST1, HSD17B10, HSD17B4, HSDL2, HSP90AA1,
HSP90AA2P, HSP90AB1, HSP90AB2P, HSP90B1, HSPA12A, HSPA1B, HSPA1L, HSPA4, HSPA4L, HSPA5, HSPA6, HSPA7, HSPA8, HSPA9, HSPB1, HSPD1, HSPE1, HSPH1, HTATSF1, HUWE1, HYOU1, IARS1, ICAM1, IFI16, IFIT1,
IFIT1B, IFIT2, IFIT3, IGF2BP1, IGF2BP2, IGF2BP3, IGF2R, IGHG1, IGHG2, IGHM, IGKV1-5, IGSF8, IK, IL7R, ILF2, ILF3, IMMT, IMP3, IMPDH2, INA, INPPL1, INTS1, INTS10, INTS13, INTS14,
INTS15, INTS3, INTS6, INTS8, IPO4, IPO5, IPO7, IPO9, IQCB1, IQGAP1, IQGAP2, IQSEC1, IRGQ, IRS4, ISG20L2, IST1, ISY1, ITCH, ITGA4, ITGA5, ITPK1, ITSN2, JUP, KANSL1, KARS1,
KBTBD6, KCNAB1, KCNAB2, KCNH2, KCTD12, KCTD3, KDM1A, KEAP1, KHDRBS1, KHSRP, KIDINS220, KIF11, KIF21A, KIF26A, KIF2A, KIF2C, KIF3A, KIF4A, KIFC1, KLHL12, KNL1, KPNA1, KPNA2, KPNA6, KPNB1,
KRR1, KRT1, KRT10, KRT13, KRT14, KRT16, KRT17, KRT19, KRT2, KRT24, KRT27, KRT3, KRT31, KRT33B, KRT35, KRT4, KRT5, KRT6A, KRT6B, KRT6C, KRT71, KRT75, KRT76, KRT77, KRT78,
KRT8, KRT80, KRT82, KRT85, KRT9, KTN1, KYAT3, LACTB, LAD1, LAMA5, LANCL1, LARP1, LARP1B, LARP4, LARP4B, LARP7, LARS1, LAS1L, LBR, LDHA, LDHB, LENG9, LEO1, LETM2, LGALS1,
LGALS3, LGALS3BP, LGALS7B, LGMN, LIG3, LIMA1, LIMS1, LIN28B, LIN7A, LIN7C, LLGL1, LLPH, LMNA, LMNB1, LMO7, LONP1, LRP11, LRP1B, LRP4, LRPPRC, LRRC1, LRRC15, LRRC40, LRRC47, LRRC59,
LRWD1, LSG1, LSM1, LSM10, LSM11, LSM12, LSM14A, LSM14B, LSM2, LSM3, LSM4, LSM6, LSM7, LTV1, LUC7L, LUC7L2, LUC7L3, LUZP2, LYAR, LYPLA1, LYPLA2, LYZ, MACF1, MACROD1, MACROH2A1,
MAD1L1, MAGEE2, MAGOH, MAGT1, MAMDC2, MAP1A, MAP1B, MAP1LC3A, MAP1LC3B, MAP1S, MAP2K4, MAP2K7, MAP3K1, MAP3K14, MAP3K7, MAP4, MAP4K4, MAP7, MAP7D1, MAPK1, MAPRE1, MARCKS, MARCKSL1, MARK2, MARK3,
MARS1, MAT2A, MATR3, MBNL1, MCCC1, MCCC2, MCM2, MCM3, MCM4, MCM5, MCM7, MDH2, MDN1, ME2, MED1, MED10, MED11, MED12, MED12L, MED13, MED13L, MED14, MED15, MED16, MED17,
MED18, MED19, MED20, MED21, MED22, MED23, MED24, MED25, MED26, MED27, MED28, MED29, MED30, MED31, MED4, MED6, MED7, MED8, MED9, MELK, MEMO1, METTL1, MGME1, MICU1, MICU2,
MIDEAS, MIF, MKI67, MMP2, MOB1A, MOGS, MOV10, MPG, MPHOSPH10, MPO, MPP2, MPRIP, MRE11, MRM1, MRPL11, MRPL12, MRPL15, MRPL16, MRPL17, MRPL18, MRPL19, MRPL40, MRPL41, MRPL43, MRPL48,
MRPL9, MRPS11, MRPS12, MRPS14, MRPS15, MRPS16, MRPS17, MRPS18B, MRPS18C, MRPS2, MRPS22, MRPS23, MRPS26, MRPS27, MRPS28, MRPS31, MRPS34, MRPS35, MRPS7, MRPS9, MRTO4, MSH2, MSH6, MSI2, MTA2,
MTA3, MTAP, MTDH, MTFMT, MTHFD1, MTHFD1L, MTPN, MTREX, MVP, MYBBP1A, MYCBP2, MYH1, MYH10, MYH14, MYH9, MYL12A, MYL12B, MYL6, MYO15B, MYO18A, MYO1B, MYO1C, MYO6, MYOCD, NAA10,
NAA15, NAA38, NACA, NACC1, NAP1L1, NAP1L4, NAPA, NARS1, NARS2, NASP, NAT10, NBN, NBR1, NCAPD2, NCAPD3, NCAPH, NCBP1, NCDN, NCOA5, NCOA7, NCOR1, NDC80, NDUFA2, NDUFS1, NDUFS3,
NEDD4, NEDD8, NEK1, NEK9, NELFA, NELFB, NELFCD, NELFE, NF1, NFATC2IP, NFKB1, NFKB2, NHP2, NIBAN2, NIF3L1, NIP7, NIPBL, NIPSNAP1, NIPSNAP2, NKRF, NKTR, NME1, NME2, NME4, NMT1,
NOA1, NOB1, NOC2L, NOC3L, NOC4L, NOL8, NOLC1, NOM1, NONO, NOP10, NOP14, NOP16, NOP2, NOP53, NOP56, NOP58, NOP9, NPLOC4, NPM1, NQO1, NQO2, NRG1, NSF, NSMAF, NSRP1,
NSUN2, NSUN5, NTPCR, NUCLEOLIN, NUDC, NUDT1, NUDT16L1, NUDT21, NUF2, NUFIP1, NUFIP2, NUMA1, NUP107, NUP133, NUP153, NUP155, NUP160, NUP188, NUP205, NUP210, NUP214, NUP35, NUP37, NUP42, NUP43,
NUP50, NUP54, NUP58, NUP62, NUP85, NUP88, NUP93, NUP98, NUSAP1, NXF1, OAT, OBSL1, ORC2, ORC3, OXSR1, P3H1, P4HB, PABPC1, PABPC3, PABPC4, PABPN1, PACS1, PAFAH1B3, PAICS, PAIP2,
PAK4, PAK5, PAN2, PARN, PARP1, PARVA, PARVB, PATL1, PAXBP1, PBXIP1, PC, PCBD1, PCBP1, PCBP2, PCCA, PCCB, PCM1, PCMT1, PCNA, PCNT, PDCD10, PDCD11, PDCD6, PDCD6IP, PDCD7,
PDE4D, PDF, PDHA1, PDHB, PDIA3, PDIA6, PDLIM7, PDXK, PEBP1, PECR, PEF1, PEG10, PEG3, PELO, PELP1, PES1, PFDN2, PFKFB3, PFKL, PFKM, PFKP, PFN1, PFN2, PGAM2, PGAM5,
PGD, PGGT1B, PGK1, PHB1, PHB2, PHF3, PHF5A, PHGDH, PHKA2, PI4KA, PICALM, PIK3C2A, PIK3R2, PIN1, PINX1, PIP, PIP4K2A, PKM, PKN2, PKP1, PKP3, PLA1A, PLCD3, PLEC, PLK1,
PLOD1, PLOD3, PLRG1, PLS3, PMVK, PNN, PNO1, PNP, PNPLA6, POF1B, POFUT2, POLD1, POLD2, POLD3, POLDIP2, POLDIP3, POLR1A, POLR1B, POLR1C, POLR1E, POLR1F, POLR1G, POLR2A, POLR2B, POLR2C,
POLR2D, POLR2E, POLR2F, POLR2G, POLR2H, POLR2I, POLR2J, POLR2L, POLR3A, POLR3C, POLR3D, POLR3E, POLRMT, POM121, POP1, POP4, POP5, POTEKP, PPA1, PPFIA1, PPIA, PPID, PPIE, PPIG, PPIH,
PPIL1, PPIL4, PPM1A, PPM1B, PPM1D, PPP1CA, PPP1CB, PPP1CC, PPP1R10, PPP1R12A, PPP2CA, PPP2R1A, PPP2R2B, PPP3CB, PPT1, PRCC, PRDX1, PRDX2, PRDX3, PRDX4, PRDX6, PRH2, PRKAA1, PRKAG1, PRKAR2A,
PRKCI, PRKCZ, PRKDC, PRKRA, PRMT1, PRMT5, PRP4K, PRPF19, PRPF3, PRPF31, PRPF38B, PRPF39, PRPF4, PRPF6, PRPF8, PRPH, PRRC2A, PRRC2C, PSIP1, PSMA1, PSMA4, PSMA6, PSMA7, PSMB1, PSMB2,
PSMB5, PSMC1, PSMC2, PSMC3, PSMC4, PSMC5, PSMC6, PSMD1, PSMD11, PSMD12, PSMD13, PSMD2, PSMD3, PSMD9, PSME3, PSPC1, PSTPIP2, PTBP1, PTBP2, PTBP3, PTCD1, PTCD3, PTCH2, PTGES3, PTPN11,
PTPN23, PTRH2, PUF60, PUM1, PUM3, PURA, PUS1, PUS7, PUS7L, PWP1, PWP2, PYCR1, PYCR3, PYGL, QARS, QKI, QPCT, RAB10, RAB11FIP5, RAB15, RAB1A, RAB33B, RAB35, RAB39A, RAB3GAP2,
RAB7A, RAC1, RAC2, RACGAP1, RACK1, RAD18, RAD50, RAE1, RALY, RAN, RANBP1, RANBP2, RANBP6, RANBP9, RANGAP1, RAP1B, RAP2B, RARS1, RARS2, RASAL3, RASSF1, RASSF5, RAVER1, RBBP4, RBBP5,
RBBP6, RBBP7, RBM10, RBM12, RBM12B, RBM14, RBM15, RBM15B, RBM17, RBM19, RBM22, RBM26, RBM27, RBM28, RBM3, RBM34, RBM39, RBM4, RBM42, RBM45, RBM4B, RBM7, RBM8A, RBMX, RBMXL2,
RCBTB1, RCC1, RCC2, RCN2, RCOR1, RDX, RECQL, RFC1, RFC2, RFC3, RFC4, RFC5, RFX1, RFX5, RGS3, RIF1, RNASEH1, RNF130, RNF17, RNF2, RNF32-DT, RNMT, RNPS1, RO60, ROCK1,
ROCK2, RPA1, RPAP2, RPF2, RPL10, RPL10A, RPL10L, RPL11, RPL12, RPL13, RPL13A, RPL14, RPL15, RPL17, RPL18, RPL18A, RPL19, RPL21, RPL22, RPL23, RPL23A, RPL24, RPL26, RPL26L1, RPL27,
RPL27A, RPL28, RPL29, RPL3, RPL30, RPL31, RPL32, RPL34, RPL35, RPL35A, RPL36, RPL36A, RPL36AL, RPL37, RPL37A, RPL38, RPL4, RPL5, RPL6, RPL7, RPL7A, RPL7L1, RPL8, RPLP0, RPLP1,
RPLP2, RPN1, RPN2, RPP30, RPP38, RPS10, RPS11, RPS12, RPS13, RPS14, RPS15, RPS15A, RPS16, RPS17, RPS18, RPS19, RPS19BP1, RPS2, RPS20, RPS21, RPS23, RPS24, RPS25, RPS26, RPS27,
RPS27L, RPS28, RPS29, RPS3, RPS3A, RPS4X, RPS4Y1, RPS4Y2, RPS5, RPS6, RPS6KA4, RPS6KB2, RPS7, RPS8, RPS9, RPSA, RPTN, RRP1, RRP12, RRP15, RRP1B, RRP9, RRS1, RSL1D1, RSRC1,
RTCA, RTCB, RTRAF, RUVBL1, RUVBL2, RXRB, S100A10, S100A11, S100A16, S100A7, S100A8, S100A9, SAAL1, SAFB, SAFB2, SAG, SAMHD1, SAR1B, SARS1, SART1, SART3, SCAF11, SCAF4, SCAF8, SCAP,
SCLY, SCRIB, SCYL2, SDAD1, SDC3, SDCBP, SDHA, SDHB, SEC23A, SEC23B, SEC24A, SEC24B, SEC24C, SEC31A, SEC31B, SEC61A1, SEH1L, SENP3, SEPTIN2, SEPTIN7, SEPTIN9, SERBP1, SERPINB13, SERPINB2, SERPINB3,
SERPINB4, SERPINH1, SET, SETX, SF1, SF3A1, SF3A2, SF3A3, SF3B1, SF3B2, SF3B3, SF3B4, SF3B5, SFI1, SFN, SFPQ, SGPL1, SHC1, SHMT1, SHMT2, SHOC2, SHROOM3, SIN3A, SKIC3, SKIC8,
SLC16A1, SLC1A3, SLC25A13, SLC25A3, SLC25A4, SLC25A5, SLC25A6, SLC27A2, SLC2A1, SLC3A2, SLIRP, SLK, SLTM, SLX9, SMAD6, SMARCA4, SMARCA5, SMARCAD1, SMARCB1, SMARCC1, SMARCC2, SMARCD1, SMARCE1, SMC1A, SMC2,
SMC3, SMC4, SMCHD1, SMN2, SMNDC1, SMU1, SMURF1, SMURF2, SNAPC4, SND1, SNRNP200, SNRNP25, SNRNP27, SNRNP35, SNRNP40, SNRNP70, SNRPA, SNRPA1, SNRPB, SNRPB2, SNRPC, SNRPD2, SNRPD3, SNRPE, SNRPF,
SNRPG, SNRPN, SNU13, SNW1, SNX12, SNX2, SNX3, SON, SOX15, SPATS2L, SPEN, SPIN1, SPIN3, SPINDOC, SPTAN1, SPTBN1, SQSTM1, SREK1, SRI, SRM, SRP14, SRP54, SRP68, SRP72, SRP9,
SRPK1, SRPK2, SRPK3, SRPRA, SRPRB, SRPX, SRRM1, SRRM2, SRRT, SRSF1, SRSF10, SRSF11, SRSF2, SRSF3, SRSF4, SRSF5, SRSF6, SRSF7, SRSF8, SRSF9, SSB, SSBP1, SSR1, SSR4, SSRP1,
SSUH2, STAB1, STAG2, STAT1, STAT3, STAT5B, STAU1, STBD1, STIP1, STK24, STK3, STK38, STK38L, STK4, STMN1, STOM, STON2, STRAP, STRBP, STXBP5, SUB1, SUGT1, SUMO1, SUMO2, SUPT16H,
SUPT4H1, SUPT5H, SUPV3L1, SUZ12, SYF2, SYK, SYMPK, SYNCRIP, SYNE1, TAB1, TAF15, TAF5L, TAGLN2, TANC2, TARDBP, TARS1, TARS2, TBC1D15, TBC1D2B, TBL1XR1, TBL2, TCEAL1, TCERG1, TCOF1, TCP1,
TDRD5, TECR, TEFM, TENM3, TEX10, TF, TFAM, TFB2M, TFG, TFIP11, TFPI, TFRC, TGM1, TGM3, TGS1, THAP1, THBS1, THOC6, THRAP3, THUMPD1, TIA1, TIAL1, TICAM2, TIMM50, TJP1,
TJP2, TLN1, TLN2, TMC1, TMED1, TMED10, TMED2, TMED7, TMED9, TMEM109, TMEM160, TMEM214, TMLHE, TMOD3, TMPO, TNFAIP2, TNPO1, TNRC6B, TOE1, TOMM34, TOP1, TOP2A, TOP2B, TOX4, TP53,
TPI1, TPM4, TPR, TPX2, TRA2A, TRA2B, TRAP1, TRIM11, TRIM21, TRIM25, TRIM28, TRIM29, TRIM41, TRIM45, TRIP12, TRIP13, TRMT112, TRMT1L, TRMT2A, TRMT6, TRMT61A, TRMT61B, TRPV4, TRRAP, TRUB1,
TSG101, TSLIG2, TSLIG3A, TSLIG3B, TSN, TSR1, TSR2, TSSC4, TTBK2, TTC27, TTC33, TTC9C, TTLL12, TTN, TUBA1A, TUBA1C, TUBA3C, TUBA4A, TUBA8, TUBB, TUBB1, TUBB2A, TUBB3, TUBB4A, TUBB4B,
TUBB6, TUBG1, TUBGCP2, TUBGCP3, TUBGCP4, TUFM, TUT4, TWF1, TXN, TYMS, U2AF1, U2AF2, U2SURP, UBA5, UBA52, UBAP2L, UBB, UBC, UBE2L3, UBE2M, UBE2N, UBE2NL, UBE2O, UBE2S, UBL4A,
UBL5, UBN1, UBR4, UBR5, UBTF, UCHL3, UCHL5, UCK2, UFL1, UHRF1, UMPS, UNC45A, UNC80, UPF1, UPF2, URB1, USO1, USP10, USP11, USP24, USP34, USP39, USP7, USP9X, UTP14A,
UTP18, UTP23, UTP3, VAMP8, VAPA, VARS1, VARS2, VASP, VCAM1, VCL, VCP, VDAC1, VDAC2, VIM, VPS33A, VPS33B, VPS35, VPS36, VPS51, VSIG8, VTA1, VTN, WBP2, WDFY3, WDR11,
WDR18, WDR26, WDR33, WDR36, WDR43, WDR45B, WDR48, WDR5, WDR6, WDR62, WDR77, WEE1, WRAP53, WRNIP1, WWOX, WWP1, WWP2, XAB2, XPNPEP3, XPO1, XPO5, XRCC1, XRCC5, XRCC6, XRN2,
YAE1, YARS1, YARS2, YBEY, YBX1, YBX3, YEATS4, YES1, YLPM1, YTHDC1, YTHDC2, YTHDF1, YTHDF2, YTHDF3, YWHAB, YWHAE, YWHAG, YWHAH, YWHAQ, YWHAZ, ZBTB7C, ZBTB9, ZC3H11A, ZC3H14, ZC3H15,
ZC3H4, ZC3HAV1, ZC3HAV1L, ZC3HC1, ZCCHC10, ZCCHC3, ZCCHC8, ZFP91, ZFR, ZNF207, ZNF281, ZNF326, ZNF510, ZNF638, ZNF787, ZNHIT2, ZNHIT3, ZNHIT6, ZRANB2, ZRSR2, ZYX

Link: http://www.ncbi.nlm.nih.gov/gene/6632
